Gene list: TNPO2
Species: Homo sapiens
Database: Enrichr library BioPlex 2017
Set type: proteins that physically interact with the named protein or belong to its complex
Resource: http://bioplex.hms.harvard.edu/

Genes (34):
- TMEM108 (transmembrane protein 108)
- LRRC4 (leucine rich repeat containing 4)
- CA14 (carbonic anhydrase 14)
- VSIG2 (V-set and immunoglobulin domain containing 2)
- LYPD3 (LY6/PLAUR domain containing 3)
- RNF11 (ring finger protein 11)
- TMA16 (translation machinery associated 16 homolog)
- SCN2B (sodium voltage-gated channel beta subunit 2)
- VSIG1 (V-set and immunoglobulin domain containing 1)
- NCR3LG1 (natural killer cell cytotoxicity receptor 3 ligand 1)
- CD83 (CD83 molecule)
- GYPB (glycophorin B (MNS blood group))
- FAM174A (family with sequence similarity 174 member A)
- DLK2 (delta like non-canonical Notch ligand 2)
- RP2 (RP2 activator of ARL3 GTPase)
- FAM234B (family with sequence similarity 234 member B)
- PNKD (PNKD metallo-beta-lactamase domain containing)
- FCGRT (Fc gamma receptor and transporter)
- COMTD1 (catechol-O-methyltransferase domain containing 1)
- PACC1 (proton activated chloride channel 1)
- TNFSF13B (TNF superfamily member 13b)
- TRARG1 (trafficking regulator of GLUT4 (SLC2A4) 1 (gene/pseudogene))
- SIGLECL1 (SIGLEC family like 1)
- CD274 (CD274 molecule)
- VASN (vasorin)
- CD44 (CD44 molecule (IN blood group))
- MICA (MHC class I polypeptide-related sequence A)
- FZD10 (frizzled class receptor 10)
- CD68 (CD68 molecule)
- CHRM4 (cholinergic receptor muscarinic 4)
- EPHA1 (EPH receptor A1)
- HTR2C (5-hydroxytryptamine receptor 2C)
- BCAM (basal cell adhesion molecule (Lutheran blood group))
- EDNRB (endothelin receptor type B)
